Punavirus P1: curated Gene Ontology annotations
Source: UniProt-GOA
Evidence codes: IMP mutant phenotype

symbiont-mediated evasion of host restriction-modification system (biological process, GO:0099018)
- O21969 (Defence against restriction A N-terminal domain-containing protein): involved in, IMP PMID:28509398

viral capsid assembly (biological process, GO:0019069)
- O21969: involved in, IMP PMID:28509398
